Organism: Mus musculus
Source: Rat Genome Database disease ontology annotations
Evidence codes: IAGP association of genotype and phenotype; ISO sequence orthology

Genes annotated directly (1):
- Odad3 (outer dynein arm docking complex subunit 3): IAGP from MouseDO; ISO from OMIM; ISO from ClinVar PMID:16199547

Disease: primary ciliary dyskinesia 30
A primary ciliary dyskinesia that is characterized by autosomal recessive inheritance with outer dynein arm defect, recurrent upper and lower airway disease, bronchiectasis, nasal blockages, polyps, otitis media, and variable occurence of laterality defects and has material basis in homozygous mutation in the CCDC151 gene on chromosome 19p13.
Identifier: DOID:0110624
Synonyms: CILD30; ODAD3-RELATED CONDITION; primary ciliary dyskinesia 30, with or without situs inversus; primary ciliary dyskinesia 30 without situs inversus
Parent terms: is a primary ciliary dyskinesia
